SST (Homo sapiens): relations recorded in MSigDB transcription factor motif sets

SST has its expression controlled by ATF1; ATF2; ATF3; CEBPG; CREB1 [PMID 18511691]; CRX; FOXO4; IRF7; JUN; ONECUT1; PBX1; REST; SMAD4.